# cyclin E1-CDK2 complex

Organism: Macaca mulatta
Source: Gene Ontology annotations
Aspect: cellular component
Evidence codes: IBA biological aspect of ancestor; IEA electronic annotation

A protein complex consisting of cyclin E1 and cyclin-dependent kinase 2 (CDK2). Cyclins are characterized by periodicity in protein abundance throughout the cell cycle. Cyclin-dependent kinases represent a family of serine/threonine protein kinases that become active upon binding to a cyclin regulatory partner.

Genes annotated directly (2):
- CCNE1 (cyclin E1): part of, IBA; IEA
- CCNE2 (cyclin E2): part of, IBA

Identifier: GO:0097134
Parent terms: is a cyclin-dependent protein kinase holoenzyme complex
